Organism: Rattus norvegicus
Source: Alliance of Genome Resources disease annotations
Evidence codes: IEA electronic annotation

Associated genes (2):
- Sgk1 (serum/glucocorticoid regulated kinase 1): marker via orthology, IEA based on SGK1 (Hsa)
- Lhcgr (luteinizing hormone/choriogonadotropin receptor): marker via orthology, IEA based on LHCGR (Hsa)

Disease: mucinous cystadenocarcinoma
A cystadenocarcinoma that derives from epithelial cells originating in glandular tissue, with a capsulated structure and mucus-producing cells.
Identifier: DOID:3603
Synonyms: mucinous cystadenocarcinomas; pseudomucinous cystadenocarcinoma
Parent terms: is a cystadenocarcinoma
